Gene set: renal hypertension
Species: Homo sapiens
Database: Harmonizome dataset DISEASES Text-mining Gene-Disease Association Evidence Scores
Set type: disease
Association: gene-disease associations from automated text-mining of biomedical literature
Measurement: association by text-mining

Genes (172):
REN, ACE, RCHY1, NPPA, ADRB1, KNG1, AGT, ALB, SLC22A10, TGFB1, MYH9, AGTR1, APOL1, OXGR1, PNMT, FBXL20, DNAH8, FN1, MPV17, CLIP1, EDN1, AVP, NOS3, EDNRA, PSMG4,
ADM, LYZ, SOD2, RND3, IRX2-DT, NR3C2, CD79A, NF1, APLNR, RAMP3, PTGS2, CABIN1, ATP6AP2, DBH, KPNA3, DECR1, SMTN, HMOX1, EPHX2, POMC, MUC20, KCNMB1, PEX3, DUOX1, NOX4,
MYOZ2, DNPEP, DUOX2, SPP1, GRK4, ACE2, A1CF, DHX15, MMP2, TH, SERPINE1, MYH6, GAPDH, CARTPT, MOBP, PDGFA, ACRBP, MLPH, GPS1, PTGDS, MADD, CALCRL, KLK15, TPSG1, BEST3,
CAT, B2M, ERC1, NTSR1, SYNPO, RHOB, COL8A1, SLC8A1, SLC6A7, LRCH4, CALCA, NPY, SERPINB7, GNAQ, GHR, RNPEP, IL4I1, CCN2, INS, PTPRO, KL, GJA5, CHGA, TRPM3, SLC6A11,
ATP2A2, CYP4A11, AMT, ERAS, SGK1, BMP5, EDA, CCL2, THOP1, FOS, YME1L1, PGF, CTSA, ADIPOQ, COL8A2, KPNA2, PIGN, SMOX, PTH, MIR192, SDCBP, NPHS2, KRT3, SZRD1, ASNS,
PDGFB, ADH5, JAG1, DCN, PAOX, SLC25A20, FGB, SDHAF2, PAX4, MTHFR, SLC25A18, PPT2, CR2, TSN, S100G, DDAH2, GCDH, P4HTM, LAT, KCNA2, SUMF1, ANPEP, SACS, PDXP, TGFB2,
NPHS1, DCPS, SLC22A6, EGR1, COX4I1, RAMP2, MME, CDIPT, MLXIPL, MPO, PCNA, MUL1, ACTN4, NPR3, NID1, YBX1, MATN1, ITGB3, GABRG2, SCNN1B, CPN1, CPA6
